positive regulation of growth hormone secretion
Macaca mulatta, Gene Ontology annotations

Any process that increases the frequency, rate or extent of the regulated release of growth hormone from a cell.

Identifier: GO:0060124
Parent terms: is a regulation of growth hormone secretion; is a positive regulation of peptide hormone secretion
Regulates: positively regulates growth hormone secretion
Aspect: biological process
Evidence codes: IBA biological aspect of ancestor

Genes annotated directly (1):
- GHRL (ghrelin and obestatin prepropeptide): involved in, IBA
